# ferrous iron transmembrane transporter activity

Organism: Bos taurus
Source: Gene Ontology annotations
Aspect: molecular function
Evidence codes: IBA biological aspect of ancestor; IEA electronic annotation

Enables the transfer of ferrous iron (Fe(II) or Fe2+) ions from one side of a membrane to the other.

Genes annotated directly (1):
- SLC40A1 (solute carrier family 40 member 1): enables, IEA

Genes annotated directly: enables, IBA (5):
- E1B7M3
- LOC112441543 (natural resistance-associated macrophage protein 2-like)
- LOC523756 (solute carrier family 25, member 37)
- SLC11A2 (solute carrier family 11 member 2)
- SLC25A28 (solute carrier family 25 member 28)

Identifier: GO:0015093
Parent terms: is a iron ion transmembrane transporter activity
